ZHX2 (zinc fingers and homeoboxes 2)
Homo sapiens, ChEA3 tissue library, urinary

Content: genes co-expressed with the factor in samples of this tissue

Co-expressed genes (300):
PIK3R5, GZMB, RUBCNL, GEM, NFKB1, TNFSF8, TRAF1, SLAMF1, TMEM273, TRAV25, JAML, TGFB3, MEDAG, GPR84, AEBP1, CTSG, CMA1, CCL3L3, IL1B, ATP5MFP6, SELPLG, IL6, IKZF1, MMP19, CCR7,
CREM, RPS2P44, GRAP2, TNFAIP6, TRDV2, HIVEP2, TRAV41, THAP2, HILPDA, STC1, TRBV6-5, CD5, PILRA, HIVEP1, NXF1, ARHGAP9, TRBV29-1, SLA, FCMR, ARRDC2, OR5B21, LCP2, PRIMA1, KISS1R, RP11-872D17.8,
P2RY10, KMT2E, ZSWIM6, STAT4, PIK3AP1, PHF1, RCBTB2, BNIP3L, NFATC2, KDM6B, CD3E, PTPRC, GLIS3, TRBV24-1, COL23A1, F5, RPS12P27, SIK3, LGI4, IL10RA, CYTIP, TNFRSF1B, SORCS3, MCHR1, KLRB1,
BACH2, ICAM1, FGR, TRBV23-1, MTRNR2L6, CCNI, KCNA1, RP11-792A8.3, LL22NC03-24A12.9, ABCA1, ICOS, SCN4B, RTP2, NFIL3, NDST2, TIMP1, KRTAP17-1, HLA-DPA1, FRZB, TRBV20-1, PDE4B, BHLHE40, GPR183, CST7, IGLV3-12,
TRAV12-1, AC092580.2, SUSD6, OACYLP, RNASE6, SEMA4D, CCL3, C3AR1, PMP22, ZNF384, NR4A2, OR7E115P, ADAMTS9, SERPING1, MAMLD1, RNF38, ZNF395, CD53, ITGAM, P2RY8, AOAH, IL2RG, RAB7A, FHIP1B, IL16,
FMNL3, BCL2, PLAUR, SMIM3, TRBV19, MARF1, SERTAD2, CHST15, MTCO3P23, BIRC7, ADCY8, IL2RA, TNFAIP3, MICG, GTF3AP2, WIPF1, FXYD1, SYNGAP1, RARA, CPA3, MFAP4, CHSY1, IGLV3-7, DTX1, PCDHGC3,
MXI1, VEZF1, LRCH1, PNRC1, SIPA1L1, BTK, ZAP70, PHF21A, IL7R, PRG2, CLIP3, DCAF5, SALL1, CDKN1B, MEF2D, PTGS2, ENO2, IRF4, ITGAL, HIPK2, C11orf21, PRDM1, PFKFB3, NDUFA5P2, CIB4,
ITGAX, TNIP3, CTD-2010I16.1, SMAD7, PRG4, STAT5B, HBP1, WBP1L, JTBP1, STAT5A, LAPTM5, BSPH1, HABP2, PPFIA4, FBXL7, TRBV5-1, CREBBP, TRAV1-1, TOX, HDC, GAS7, PPP1R10, ZEB2, SNX9, ELMO2,
SMAP2, LILRB2, SELE, AMPD3, ETS1, SIRPA, ARHGAP4, CXCR4, STX11, TAB2, ZNF423, IL1RN, PARVG, FAM180A, TRAJ4, VEGFA, IL2RB, FNBP1, TRAV8-6, APOD, CTD-2262B20.1, EDNRB, IL24, PIP4K2A, JMJD1C,
TRBV6-6, IST1, SLC25A37, HSF4, FCER1G, GNAS, FMNL1, TRGV9, LHFPL6, UBE2R2, TBC1D10C, ENPP2, TRBV6-1, CTD-2370N5.3, GAB2, CSRNP2, RASD2, OLFML2B, CLMP, AKNA, AQP9, CXCL5, NEO1, HCK, CORO1A,
CTTNBP2, PCIF1, SRGN, CD300C, DOCK10, CHST11, TRAT1, TRBV28, IRF2, SEPTIN6, TOB2, PDE3A, CYP1B1, ANGPTL2, DOK5, BIN2, RP11-503I22.2, AKAP13, CTD-2576D5.2, AC003080.4, MATCAP1, ALOX5AP, RCSD1, CDH22, SLC43A3,
MAML2, SELL, AC079325.6, SYTL3, UBE2H, TSC22D1, MYO1G, MTRNR2L8, KRT223P, WAC, ZFP36, SARAF, PRF1, S1PR4, PDE4A, CD19, TRBV18, BOC, TRBC1, GPRC5A, CD2, RP11-1053O12.1, FCHSD2, TSHZ1, CAPN6
